GO term: butyrate catabolic process
Species: Aspergillus nidulans FGSC A4
Database: Gene Ontology annotations
Description: The chemical reactions and pathways resulting in the breakdown of butyrate, the anion of butyric acid.
Identifier: GO:0046359
Synonyms: butanoic acid breakdown; butanoic acid catabolic process; butanoic acid catabolism; butanoic acid degradation; butyrate breakdown; butyrate catabolism
Parent terms: is a butyrate metabolic process; is a short-chain fatty acid catabolic process
Aspect: biological process
Evidence codes: IBA biological aspect of ancestor

Genes annotated directly (2):
- ANIA_03880 (acyl-CoA dehydrogenase family protein): involved in, IBA
- ANIA_09162 (acyl-CoA dehydrogenase family protein): involved in, IBA
